Organism: Danio rerio
Source: Gene Ontology annotations
Aspect: cellular component
Evidence codes: IBA biological aspect of ancestor; IEA electronic annotation

Genes annotated directly (5):
- adgb (androglobin): is active in, IBA
- tacr2 (tachykinin receptor 2): is active in, IBA
- ptchd3a (patched domain containing 3a): located in, IEA
- ptchd3l (patched domain containing 3-like): located in, IEA
- ptchd3b (patched domain containing 3b): located in, IEA

GO term: sperm midpiece
The highly organized segment of the sperm flagellum which begins at the connecting piece and is characterized by the presence of 9 outer dense fibers (ODFs) that lie outside each of the 9 outer axonemal microtubule doublets and by a sheath of mitochondria that encloses the ODFs and the axoneme; the midpiece terminates about one-fourth of the way down the sperm flagellum at the annulus, which marks the beginning of the principal piece.
Identifier: GO:0097225
Parent terms: is a cellular anatomical structure; part of sperm flagellum
